Status Migrainosus
Homo sapiens, DisGeNET, curated associations

UMLS: C0338489
Class: Disease or Syndrome

Associated genes (9):
- CALCA (calcitonin related polypeptide alpha): score 0.30; CTD; 2 papers
- ESR1 (estrogen receptor 1): score 0.30; CTD; 1 papers
- HTR2A (5-hydroxytryptamine receptor 2A): score 0.30; CTD; 1 papers
- LRP1 (LDL receptor related protein 1): score 0.30; CTD; 1 papers
- TGFBR2 (transforming growth factor beta receptor 2): score 0.30; CTD; 1 papers
- FHL5 (four and a half LIM domains 5): score 0.30; CTD; 1 papers
- PRDM16 (PR/SET domain 16): score 0.30; CTD; 1 papers
- TRPM8 (transient receptor potential cation channel subfamily M member 8): score 0.30; CTD; 1 papers
- SUGCT (succinyl-CoA:glutarate-CoA transferase): score 0.30; CTD; 1 papers
